# regulation of endothelial cell development

Organism: Homo sapiens
Source: Harmonizome dataset GO Biological Process Annotations 2023
Set type: biological process
Association: gene-biological process associations from curated gene annotations
Measurement: association by literature curation

Any process that modulates the frequency, rate or extent of endothelial cell development. (Gene Ontology, GO_1901550)

Genes (9):
- IKBKB (inhibitor of nuclear factor kappa B kinase subunit beta)
- IL1B (interleukin 1 beta)
- PPP1R12A (protein phosphatase 1 regulatory subunit 12A)
- ROCK1 (Rho associated coiled-coil containing protein kinase 1)
- ROCK2 (Rho associated coiled-coil containing protein kinase 2)
- TNF (tumor necrosis factor)
- TNFRSF1A (TNF receptor superfamily member 1A)
- VCL (vinculin)
- ZDHHC21 (zDHHC palmitoyltransferase 21)

Link: http://amigo.geneontology.org/amigo/term/GO_1901550
